# pter

Organism: Homo sapiens
Source: Harmonizome dataset GeneRIF Biological Term Annotations
Set type: biological term
Association: gene-biological term associations from literature-supported statements describing functions of genes
Measurement: association by literature curation

phosphotriesterase related.  (NCBI Entrez Gene Database, 9317)

Genes (9):
BDNF FTO MAF MC4R MTCH2 NEGR1 NPC1 PTER TMEM18
